increased prostate gland tumor incidence
Mus musculus, Mouse Genome Informatics, Mammalian Phenotype annotations of single-gene genotypes

greater than the expected number of neoplams in the prostate gland occurring in a specific population in a given time period

Identifier: MP:0010357
Synonyms: increased prostate gland tumour incidence
Parent terms: is a abnormal prostate gland morphology; is a increased reproductive system tumor incidence; is a increased gland tumor incidence
Child terms with annotated genes: increased prostate intraepithelial neoplasia incidence (7); increased prostate gland adenocarcinoma incidence (2)

Genes whose perturbation gives this phenotype (3):
- Pten (phosphatase and tensin homolog): Pten<tm1Mak>/Pten<+> PMID:10910075; Pten<tm1Ppp>/Pten<tm2Ppp> PMID:14691534; Pten<tm1.1Hwu>/Pten<+> PMID:16818619; 3 more
- Sirt2 (sirtuin 2): Sirt2<tm1.1Cxd>/Sirt2<tm1.1Cxd> PMID:22014574
- Tom1l2 (target of myb1-like 2 (chicken)): Tom1l2<Gt(XG909)Byg>/Tom1l2<Gt(XG909)Byg> PMID:18343975; Tom1l2<Gt(XG909)Byg>/Tom1l2<+> PMID:18343975

Further genes annotated to more specific terms (6):
- Acp3 (acid phosphatase 3)
- Eaf2 (ELL associated factor 2)
- Ldah (lipid droplet associated hydrolase)
- Msmb (beta-microseminoprotein)
- Nbn (nibrin)
- Nkx3-1 (NK3 homeobox 1)
